microRNA set: hsa00910 Nitrogen metabolism
Species: Homo sapiens
Database: miEAA, miRWalk Pathways mature

microRNAs (47):
- hsa-miR-23a-3p
- hsa-miR-149-5p
- hsa-miR-103a-3p
- hsa-miR-877-5p
- hsa-miR-155-5p
- hsa-miR-320b
- hsa-miR-7-5p
- hsa-miR-192-5p
- hsa-miR-335-5p
- hsa-miR-92a-3p
- hsa-let-7f-5p
- hsa-miR-296-3p
- hsa-miR-186-5p
- hsa-miR-26b-5p
- hsa-miR-1226-3p
- hsa-miR-16-5p
- hsa-miR-29a-3p
- hsa-miR-196a-5p
- hsa-miR-1-3p
- hsa-miR-9-5p
- hsa-miR-19b-3p
- hsa-miR-93-3p
- hsa-miR-423-5p
- hsa-let-7b-5p
- hsa-miR-484
- hsa-miR-99a-5p
- hsa-miR-142-3p
- hsa-miR-17-5p
- hsa-miR-193b-3p
- hsa-miR-320a-3p
- hsa-miR-98-5p
- hsa-miR-215-5p
- hsa-miR-185-5p
- hsa-miR-374b-5p
- hsa-miR-124-3p
- hsa-let-7a-5p
- hsa-miR-125a-3p
- hsa-let-7e-5p
- hsa-miR-99b-3p
- hsa-miR-615-3p
- hsa-miR-18a-5p
- hsa-miR-877-3p
- hsa-miR-24-3p
- hsa-miR-937-3p
- hsa-miR-132-3p
- hsa-miR-183-5p
- hsa-miR-26a-5p
